Organism: Homo sapiens
Source: miEAA, NPInter mature

microRNAs (16):
hsa-miR-526b-3p, hsa-miR-6835-3p, hsa-miR-370-3p, hsa-miR-539-3p, hsa-miR-379-3p, hsa-miR-6893-3p, hsa-miR-106a-3p, hsa-miR-140-3p, hsa-miR-485-3p, hsa-miR-3529-5p, hsa-miR-106b-3p, hsa-miR-103a-2-5p, hsa-miR-670-5p, hsa-miR-93-3p, hsa-miR-20b-3p, hsa-miR-519d-3p

microRNA set: USB1
